# osteoporosis

Organism: Rattus norvegicus
Source: Alliance of Genome Resources disease annotations
Evidence codes: IAGP association of genotype and phenotype; IDA direct assay; IEA electronic annotation; IEP expression pattern; IMP mutant phenotype

A bone resorption disease characterized by decreased density of normally mineralized bone which results in the thinning of bone tissue and decreased mechanical strength.

Associated genes (74):
- Ace (angiotensin I converting enzyme): implicated, IMP PMID:19590507
- Acp5 (acid phosphatase 5, tartrate resistant): marker, IEP PMID:19736603
- Ager (advanced glycosylation end product-specific receptor): marker, IEP PMID:22036861
- Ar (androgen receptor): implicated via orthology, IEA based on AR (Hsa) | implicated, IDA PMID:14600402
- Atp6v1h (ATPase H+ transporting V1 subunit H): implicated via orthology, IEA based on atp6v1h (Dre)
- Bax (BCL2 associated X, apoptosis regulator): marker, IEP PMID:22648569
- Bcl2 (BCL2, apoptosis regulator): marker, IEP PMID:22648569
- Bglap (bone gamma-carboxyglutamate protein): implicated via orthology, IEA based on BGLAP (Hsa) | marker via orthology, IEA based on BGLAP (Hsa) | implicated, IDA PMID:21550389 | marker, IEP PMID:29698972
- Bmp15 (bone morphogenetic protein 15): implicated via orthology, IEA based on BMP15 (Hsa)
- Bmp2 (bone morphogenetic protein 2): implicated via orthology, IEA based on BMP2 (Hsa) | marker, IEP PMID:29698972
- Calcr (calcitonin receptor): implicated via orthology, IEA based on CALCR (Hsa)
- Cftr (CF transmembrane conductance regulator): implicated via orthology, IEA based on CFTR (Hsa)
- Ciita (class II, major histocompatibility complex, transactivator): implicated via orthology, IEA based on CIITA (Hsa), Ciita (Mmu)
- Col1a1 (collagen type I alpha 1 chain): implicated via orthology, IEA based on COL1A1 (Hsa)
- Col1a2 (collagen type I alpha 2 chain): implicated via orthology, IEA based on COL1A2 (Hsa)
- Copb2 (coat protein complex I subunit beta 2): implicated via orthology, IEA based on COPB2 (Hsa)
- Cxcr4 (C-X-C motif chemokine receptor 4): implicated via orthology, IEA based on CXCR4 (Hsa)
- Cyp17a1 (cytochrome P450, family 17, subfamily a, polypeptide 1): implicated via orthology, IEA based on CYP17A1 (Hsa)
- Cyp19a1 (cytochrome P450, family 19, subfamily a, polypeptide 1): implicated via orthology, IEA based on CYP19A1 (Hsa)
- Dspp (dentin sialophosphoprotein): marker, IEP PMID:23974864
- Esr1 (estrogen receptor 1): implicated via orthology, IEA based on ESR1 (Hsa) | marker, IEP PMID:16955786
- Esr2 (estrogen receptor 2): implicated via orthology, IEA based on ESR2 (Hsa) | marker, IEP PMID:16955786
- Fgf23 (fibroblast growth factor 23): marker via orthology, IEA based on FGF23 (Hsa)
- Foxl1 (forkhead box L1): implicated via orthology, IEA based on foxl1 (Dre)
- Gc (vitamin D binding protein): implicated via orthology, IEA based on GC (Hsa)
- Gh1 (growth hormone 1): marker, IEP PMID:1466160
- Ghr (growth hormone receptor): marker, IEP PMID:19424739; IEP PMID:17647196
- Golm1 (golgi membrane protein 1): marker via orthology, IEA based on GOLM1 (Hsa)
- Gsr (glutathione-disulfide reductase): marker via orthology, IEA based on GSR (Hsa)
- Gstp1 (glutathione S-transferase pi 1): implicated via orthology, IEA based on GSTP1 (Hsa)
- Hif1a (hypoxia inducible factor 1 subunit alpha): implicated, IMP PMID:24023068
- Id4 (inhibitor of DNA binding 4): implicated via orthology, IEA based on Id4 (Mmu)
- Ifngr1 (interferon gamma receptor 1): implicated via orthology, IEA based on Ifngr1 (Mmu)
- Igf1 (insulin-like growth factor 1): marker, IEP PMID:1466160; IEP PMID:19424739; IEP PMID:17647196 | marker via orthology, IEA based on IGF1 (Hsa)
- Igf1r (insulin-like growth factor 1 receptor): implicated via orthology, IEA based on IGF1R (Hsa)
- Igf2 (insulin-like growth factor 2): implicated via orthology, IEA based on IGF2 (Hsa) | implicated, IDA PMID:12162999
- Igfbp3 (insulin-like growth factor binding protein 3): marker via orthology, IEA based on IGFBP3 (Hsa)
- Il1a (interleukin 1 alpha): implicated via orthology, IEA based on IL1A (Hsa)
- Il1b (interleukin 1 beta): implicated, IDA PMID:22997530
- Il1rn (interleukin 1 receptor antagonist): implicated via orthology, IEA based on IL1RN (Hsa)
- Irak3 (interleukin-1 receptor-associated kinase 3): implicated via orthology, IEA based on Irak3 (Mmu)
- Irs1 (insulin receptor substrate 1): marker, IEP PMID:22820932
- Irs2 (insulin receptor substrate 2): marker, IEP PMID:22820932
- Lep (leptin): implicated, IDA PMID:12609558 | marker, IEP PMID:24250662 | implicated via orthology, IEA based on LEP (Hsa)
- Lepr (leptin receptor): implicated via orthology, IEA based on LEPR (Hsa)
- Lrp5 (LDL receptor related protein 5): marker, IEP PMID:22704852; IEP PMID:21977807 | implicated via orthology, IEA based on LRP5 (Hsa), lrp5 (Dre)
- Ly6al (lymphocyte antigen 6 complex, locus A-like): implicated via orthology, IEA based on Ly6a (Mmu)
- Ly6al1 (lymphocyte antigen 6 complex, locus A like 1): implicated via orthology, IEA based on Ly6a (Mmu)
- Ly6cl1 (Ly6-C antigen like 1): implicated via orthology, IEA based on Ly6a (Mmu)
- Ly6i (lymphocyte antigen 6 complex, locus I): implicated via orthology, IEA based on Ly6a (Mmu)
- Mapk14 (mitogen activated protein kinase 14): implicated, IMP PMID:18442314
- Mill1 (MHC I like leukocyte 1): implicated, IAGP PMID:39674021
- Mir152 (microRNA 152): marker, IEP PMID:31492082
- Mmp9 (matrix metallopeptidase 9): marker via orthology, IEA based on MMP9 (Hsa)
- Myc (MYC proto-oncogene, bHLH transcription factor): implicated, IDA PMID:22704852
- Nfatc1 (nuclear factor of activated T-cells 1): marker, IEP PMID:31399090
- Nrip1 (nuclear receptor interacting protein 1): implicated via orthology, IEA based on NRIP1 (Hsa)
- Pcna (proliferating cell nuclear antigen): marker, IEP PMID:22550338
- Pdlim4 (PDZ and LIM domain 4): implicated via orthology, IEA based on PDLIM4 (Hsa)
- Pls3 (plastin 3): implicated via orthology, IEA based on Pls3 (Mmu)
- Ptger4 (prostaglandin E receptor 4): implicated, IMP PMID:16442794; IMP PMID:11917107
- Pth (parathyroid hormone): implicated, IDA PMID:23161222 | marker, IEP PMID:22312238
- Ptk2b (protein tyrosine kinase 2 beta): implicated, IMP PMID:17537919
- Runx2 (RUNX family transcription factor 2): marker, IEP PMID:29698972
- Sirt1 (sirtuin 1): implicated, IDA PMID:22555620; IMP PMID:25377437
- Slc10a7 (solute carrier family 10, member 7): implicated via orthology, IEA based on RCH1 (Sce)
- Slc6a14 (solute carrier family 6 member 14): implicated via orthology, IEA based on SLC6A14 (Hsa)
- Sod2 (superoxide dismutase 2): implicated via orthology, IEA based on SOD2 (Hsa)
- Tgfb1 (transforming growth factor, beta 1): marker, IEP PMID:17647196
- Tnfrsf11a (TNF receptor superfamily member 11A): implicated via orthology, IEA based on TNFRSF11A (Hsa)
- Tnfrsf11b (TNF receptor superfamily member 11B): marker, IEP PMID:29698972 | implicated via orthology, IEA based on Tnfrsf11b (Mmu)
- Tnfrsf1b (TNF receptor superfamily member 1B): implicated via orthology, IEA based on TNFRSF1B (Hsa)
- Tnfsf11 (TNF superfamily member 11): implicated via orthology, IEA based on TNFSF11 (Hsa), Tnfsf11 (Mmu)
- Vdr (vitamin D receptor): implicated via orthology, IEA based on VDR (Hsa), Vdr (Mmu)

Further genes annotated to more specific terms (7):
Mmp14 Mtnr1a Nherf1 Nherf2 Nherf4 Pdzk1 Slc34a1

Identifier: DOID:11476
Synonyms: age-related bone loss; age-related bone losses; age-related osteoporoses; age related osteoporosis; involutional osteoporosis; Osteoporoses
Parent terms: is a bone resorption disease; is a Metabolic Bone Diseases; is a Diseases of the Aged
Child terms with annotated genes: glucocorticoid-induced osteoporosis (1); hypophosphatemic nephrolithiasis/osteoporosis (5); Winchester syndrome (1); idiopathic juvenile osteoporosis (2)
